# regulation of nucleocytoplasmic transport

Organism: Sus scrofa
Source: Gene Ontology annotations
Aspect: biological process
Evidence codes: IEA electronic annotation

Any process that modulates the frequency, rate or extent of the directed movement of substances between the nucleus and the cytoplasm.

Genes annotated directly (3):
- NUP214 (nucleoporin 214): involved in, IEA
- MX2 (MX dynamin like GTPase 2): involved in, IEA
- TMEM53 (transmembrane protein 53): involved in, IEA

Further genes annotated to more specific terms (53):
- TPR (translocated promoter region, nuclear basket protein)
- NEDD4 (NEDD4 E3 ubiquitin protein ligase)
- AKAP8L (A-kinase anchoring protein 8 like)
- FERMT1 (FERM domain containing kindlin 1)
- PTPN22 (protein tyrosine phosphatase non-receptor type 22)
- PRP4K (pre-mRNA processing factor kinase PRP4K)
- FAM76B (family with sequence similarity 76 member B)
- TARDBP (TAR DNA binding protein)
- HYAL2 (hyaluronidase 2)
- MLLT6 (MLLT6, PHD finger containing)
- NUP153 (nucleoporin 153)
- MDFIC (MyoD family inhibitor domain containing)
- WNK1 (WNK lysine deficient protein kinase 1)
- IPO5 (importin 5)
- UHMK1 (U2AF homology motif kinase 1)
- PIK3R2 (phosphoinositide-3-kinase regulatory subunit 2)
- ZPR1 (ZPR1 zinc finger)
- DHX9 (DExH-box helicase 9)
- BAG3 (BAG cochaperone 3)
- FRAT1 (FRAT regulator of WNT signaling pathway 1)
- MAVS (mitochondrial antiviral signaling protein)
- ZDHHC18 (zinc finger DHHC-type palmitoyltransferase 18)
- DMAP1 (DNA methyltransferase 1 associated protein 1)
- GAS6 (growth arrest specific 6)
- EP300 (E1A binding protein p300)
- RANGAP1 (Ran GTPase activating protein 1)
- CDH1 (cadherin 1)
- DDX39A (DExD-box helicase 39A)
- NSUN2 (NOP2/Sun RNA methyltransferase 2)
- EMD (emerin)
- BARD1 (BRCA1 associated RING domain 1)
- HHEX (hematopoietically expressed homeobox)
- HCLS1 (hematopoietic cell-specific Lyn substrate 1)
- UBR5 (ubiquitin protein ligase E3 component n-recognin 5)
- TRIM28 (tripartite motif containing 28)
- TGFB1 (transforming growth factor beta 1)
- PIK3R1 (phosphoinositide-3-kinase regulatory subunit 1)
- PTPN14 (protein tyrosine phosphatase non-receptor type 14)
- FAM170A (family with sequence similarity 170 member A)
- SIRT6 (sirtuin 6)
- NRDE2 (NRDE-2, necessary for RNA interference, domain containing)
- APOD (apolipoprotein D)
- JUP (junction plakoglobin)
- RAB23 (RAB23, member RAS oncogene family)
- NFKBIA (NFKB inhibitor alpha)
- HDAC3 (histone deacetylase 3)
- CHP2 (calcineurin like EF-hand protein 2)
- XPO4 (exportin 4)
- LEP (leptin)
- RAPGEF3 (Rap guanine nucleotide exchange factor 3)
- IL4 (interleukin 4)
- RAN (RAN, member RAS oncogene family)
- SETD2 (SET domain containing 2, histone lysine methyltransferase)

Identifier: GO:0046822
Parent terms: is a regulation of intracellular transport
Regulates: regulates nucleocytoplasmic transport
Child terms with annotated genes: regulation of protein import into nucleus (27); negative regulation of nucleocytoplasmic transport (10); positive regulation of nucleocytoplasmic transport (34); regulation of protein export from nucleus (16); regulation of RNA export from nucleus (9)
